RNA nuclease activity
Dictyostelium discoideum, Gene Ontology annotations

Catalysis of the cleavage of phosphodiester bonds in chains of RNA.

Identifier: GO:0004540
Synonyms: ribonuclease activity
Parent terms: is a nuclease activity; is a catalytic activity, acting on RNA
Child terms with annotated genes: RNA endonuclease activity (55); RNA exonuclease activity (30); tRNA-specific ribonuclease activity (14); double-stranded RNA-specific ribonuclease activity (7)
Aspect: molecular function
Evidence codes: IEA electronic annotation

Genes annotated directly: enables, IEA (17):
- DDB_G0286697 (hypothetical protein)
- irlD (IRE family protein kinase)
- irlB-2 (IRE family protein kinase)
- irlB-1 (IRE family protein kinase)
- DDB_G0269710 (hypothetical protein)
- irlF-1 (IRE family protein kinase)
- DDB_G0285435 (hypothetical protein)
- ireA (IRE family protein kinase)
- DDB_G0287979 (hypothetical protein)
- DDB_G0278757 (hypothetical protein)
- DDB_G0268186 (hypothetical protein)
- DDB_G0293614 (hypothetical protein)
- irlA (IRE family protein kinase)
- DDB_G0288469 (hypothetical protein)
- irlE (IRE family protein kinase)
- irlC (IRE family protein kinase)
- irlF-2 (IRE family protein kinase)

Further genes annotated to more specific terms (68):
agnA, agnB, agnC, agnD, agnE, cpsf3, DDB_G0267596, DDB_G0269426, DDB_G0270070, DDB_G0272176, DDB_G0272748, DDB_G0272997, DDB_G0273165, DDB_G0273343, DDB_G0273777, DDB_G0273907, DDB_G0274351, DDB_G0275089, DDB_G0275469, DDB_G0276531, DDB_G0276633, DDB_G0276713, DDB_G0277337, DDB_G0277705, DDB_G0279821,
DDB_G0279967, DDB_G0280259, DDB_G0281695, DDB_G0282855, DDB_G0284217, DDB_G0284837, DDB_G0285269, DDB_G0285657, DDB_G0285991, DDB_G0287135, DDB_G0287551, DDB_G0288027, DDB_G0288779, DDB_G0289215, DDB_G0289921, DDB_G0290623, DDB_G0291496, DDB_G0292932, DDB_G0293864, DDB_G0295845, ddiA, drnA-1, drnA-2, drnB, drpp20,
drpp30, drpp40, eriA, exdl2A, exdl2B, exosc10, ints11, pan2, pop1, pop4, pop5, rcl1, rexo2-1, rexo2-2, rnaseh2a, snd1, xrn1, xrn2
